Organism: Mus musculus
Source: Mouse Genome Informatics, Mammalian Phenotype annotations of single-gene genotypes

Genes whose perturbation gives this phenotype (4):
- Ush1c (USH1 protein network component harmonin): Ush1c<dfcr>/Ush1c<dfcr> PMID:19447093
- Grxcr1 (glutaredoxin, cysteine rich 1): Grxcr1<pi>/Grxcr1<pi> PMID:11276175
- Cdh23 (cadherin related 23 (otocadherin)): Cdh23<v-2J>/Cdh23<v-2J> PMID:18339676; Cdh23<sals>/Cdh23<sals> PMID:19270079; Cdh23<12J>/Cdh23<12J> PMID:22326520
- Pcdh15 (protocadherin 15): Pcdh15<av-3J>/Pcdh15<av-3J> PMID:18339676

Phenotype: abnormal cochlear hair bundle tip links morphology
any structural anomaly in single, three-stranded interrow filaments that extend obliquely from the tip of one stereocilium to the lateral side of an adjacent taller stereocilium; in the mouse, tip links are already detectable prenatally and persist throughout life; tips links are thought to gate the mechanotransducer channel, are lost from the cell surface after exposure to either calcium chelator BAPTA or lanthanum, and resist degradation by the protease subtilisin
Identifier: MP:0004578
Parent terms: is a abnormal cochlear hair cell inter-stereocilial links morphology
